Phenotype: cholesterol depletion resistant
Species: Caenorhabditis elegans
Database: WormBase phenotype annotations
Description: Animals are more resistant to the reduction of cholesterol in the environment compared to control animals.
Identifier: WBPhenotype:0002363
Parent terms: is a lipid metabolism variant; is a diet response variant

Genes whose perturbation gives this phenotype (1):
- din-1 (Daf-12-interacting protein 1): (allele) WBPaper00024451
